# carbohydrate metabolism disease

Organism: Homo sapiens
Source: Harmonizome dataset DISEASES Curated Gene-Disease Association Evidence Scores
Set type: disease
Association: gene-disease associations by integrating evidence from manual literature curation
Measurement: association by literature curation

An acquired metabolic disease that is characterized by abnormal carbohydrate metabolism. (Human Disease Ontology, DOID_0050013)

Genes (69):
- ABCC8 (ATP binding cassette subfamily C member 8)
- ADIPOQ (adiponectin, C1Q and collagen domain containing)
- ADRB3 (adrenoceptor beta 3)
- AGPAT2 (1-acylglycerol-3-phosphate O-acyltransferase 2)
- AKT2 (AKT serine/threonine kinase 2)
- ALMS1 (ALMS1 centrosome and basal body associated protein)
- BLK (BLK proto-oncogene, Src family tyrosine kinase)
- BSCL2 (BSCL2 lipid droplet biogenesis associated, seipin)
- CAPN10 (calpain 10)
- CAVIN1 (caveolae associated protein 1)
- CCR5 (C-C motif chemokine receptor 5)
- CD38 (CD38 molecule)
- CDKAL1 (CDKAL1 threonylcarbamoyladenosine tRNA methylthiotransferase)
- CEL (carboxyl ester lipase)
- CISD2 (CDGSH iron sulfur domain 2)
- CLPS (colipase)
- CTLA4 (cytotoxic T-lymphocyte associated protein 4)
- DYRK1B (dual specificity tyrosine phosphorylation regulated kinase 1B)
- EIF2AK3 (eukaryotic translation initiation factor 2 alpha kinase 3)
- ENPP1 (ectonucleotide pyrophosphatase/phosphodiesterase 1)
- FOXP3 (forkhead box P3)
- GCGR (glucagon receptor)
- GCK (glucokinase)
- GSK3A (glycogen synthase kinase 3 alpha)
- GSK3B (glycogen synthase kinase 3 beta)
- GYS1 (glycogen synthase 1)
- HLA-DQA1 (major histocompatibility complex, class II, DQ alpha 1)
- HLA-DQB1 (major histocompatibility complex, class II, DQ beta 1)
- HLA-DRB1 (major histocompatibility complex, class II, DR beta 1)
- HNF1A (HNF1 homeobox A)
- HNF1B (HNF1 homeobox B)
- HNF4A (hepatocyte nuclear factor 4 alpha)
- IER3IP1 (immediate early response 3 interacting protein 1)
- IFIH1 (interferon induced with helicase C domain 1)
- IL2RA (interleukin 2 receptor subunit alpha)
- IL6 (interleukin 6)
- INPPL1 (inositol polyphosphate phosphatase like 1)
- INS (insulin)
- INSR (insulin receptor)
- IRS1 (insulin receptor substrate 1)
- ITPR3 (inositol 1,4,5-trisphosphate receptor type 3)
- KCNJ11 (potassium inwardly rectifying channel subfamily J member 11)
- KCNQ1 (potassium voltage-gated channel subfamily Q member 1)
- KLF11 (KLF transcription factor 11)
- LEP (leptin)
- MAPK8IP1 (mitogen-activated protein kinase 8 interacting protein 1)
- MCF2L2 (MCF.2 cell line derived transforming sequence-like 2)
- NEUROD1 (neuronal differentiation 1)
- OAS1 (2'-5'-oligoadenylate synthetase 1)
- PAX4 (paired box 4)
- PDX1 (pancreatic and duodenal homeobox 1)
- PPARG (peroxisome proliferator activated receptor gamma)
- PPP1R3A (protein phosphatase 1 regulatory subunit 3A)
- PTF1A (pancreas associated transcription factor 1a)
- PTPN22 (protein tyrosine phosphatase non-receptor type 22)
- RETN (resistin)
- RFX6 (regulatory factor X6)
- SH2B3 (SH2B adaptor protein 3)
- SLC16A11 (solute carrier family 16 member 11)
- SLC16A13 (solute carrier family 16 member 13)
- SLC19A2 (solute carrier family 19 member 2)
- SLC2A4 (solute carrier family 2 member 4)
- SLC30A8 (solute carrier family 30 member 8)
- SUMO4 (small ubiquitin like modifier 4)
- TCF7L2 (transcription factor 7 like 2)
- UCP1 (uncoupling protein 1)
- UCP3 (uncoupling protein 3)
- WFS1 (wolframin ER transmembrane glycoprotein)
- ZFP57 (ZFP57 zinc finger protein)
